achromatopsia 6
Xenopus laevis, Alliance of Genome Resources disease annotations

A cone dystrophy that is characterized by reduced visual acuity, photoaversion, night blindness, and abnormal color vision and that has material basis in mutation in the gene encoding the gamma subunit of cone cGMP-phosphodiesterase (PDE6H) on chromosome 12p13.

Identifier: DOID:0081025
Synonyms: ACHM6; cone dystrophy with night blindness and supernormal rod responses, PDE6H-related; RCD3A; retinal cone dystrophy 3A
Parent terms: is a cone dystrophy; is a achromatopsia
Evidence codes: IEA electronic annotation

Associated genes (2):
- pde6h.S (phosphodiesterase 6H S homeolog): implicated via orthology, IEA based on PDE6H (Hsa)
- pde6h.L (phosphodiesterase 6H L homeolog): implicated via orthology, IEA based on PDE6H (Hsa)
